Organism: Mus musculus
Source: Alliance of Genome Resources curated wild-type expression
Aspect: anatomical structure

Genes expressed here (21):
- Neo1 (neogenin): (TS24, immunohistochemistry) PMID:23457482; (TS24, RNA in situ) PMID:23457482
- Nes (nestin): (TS24, immunohistochemistry) PMID:23863479
- Rgma (repulsive guidance molecule family member A): (TS24, RNA in situ) PMID:23457482; (TS24, immunohistochemistry) PMID:23457482
- Calb2 (calbindin 2): (TS23, immunohistochemistry) PMID:15525772
- Tbr1 (T-box brain transcription factor 1): (TS23, immunohistochemistry) PMID:33042990
- Unc5b (unc-5 netrin receptor B): (TS24, RNA in situ) PMID:23457482
- Dll1 (delta like canonical Notch ligand 1): (TS23, RNA in situ) PMID:15084498
- Cul5 (cullin 5): (TS24, knock-in reporter) PMID:30269386
- Hspb8 (heat shock protein family B (small) member 8): (TS23, RNA in situ) PMID:22213583
- Hes5 (hes family bHLH transcription factor 5): (TS23, RNA in situ) PMID:15084498
- Unc5a (unc-5 netrin receptor A): (TS24, RNA in situ) PMID:23457482
- Neurog2 (neurogenin 2): (TS23, RNA in situ) PMID:15084498
- Rgmb (repulsive guidance molecule family member B): (TS24, immunohistochemistry) PMID:23457482; (TS24, RNA in situ) PMID:23457482
- Prox1 (prospero homeobox 1): (TS24, RNA in situ) PMID:11983855
- Id3 (inhibitor of DNA binding 3): (TS23, RNA in situ) PMID:15084498
- Ascl1 (achaete-scute family bHLH transcription factor 1): (TS23, RNA in situ) PMID:15084498
- Snca (synuclein, alpha): (TS24, immunohistochemistry) PMID:19885730
- Neurod1 (neurogenic differentiation 1): (TS24, immunohistochemistry) PMID:23483698
- Unc5c (unc-5 netrin receptor C): (TS24, RNA in situ) PMID:23457482
- Unc5d (unc-5 netrin receptor D): (TS24, RNA in situ) PMID:23457482
- Notch1 (notch 1): (TS23, RNA in situ) PMID:15084498

Structure: dentate gyrus primordium
Identifier: EMAPA:36469
Parent terms: part of telencephalon
